Phenotype: abdominal anterior ventral multidendritic neuron vdaa
Species: Drosophila melanogaster
Database: FlyBase phenotype annotations (phenotypic class, or the anatomical structure affected)
Description: Larval class IV multidendritic neuron with its soma located relatively anteriorly in the dorsal (v') part of a ventral sensory cluster of an abdominal segment (Grueber et al., 2002; Orgogozo and Grueber, 2005). Its dendrites cover a lateral region of the body wall of its segment and do not overlap with the dendrites of the dorsal (ddaC) or ventral (vdaB) neurons (Grueber et al., 2002). It develops from a common precursor with the abdominal v'esB neuron (Brewster and Bodmer, 1995; Veling et al., 2019). Its axon terminals are initially found in the ventral nociceptive neuropil, alongside vdaB (Li et al., 2019). In the early second instar, these terminals separate, leaving vdaa in an intermediate position between ddaC and vdaB (Li et al., 2019). It is remodeled into the adult vdaa neuron during metamorphosis (Shimono et al., 2009).
Identifier: FBbt:00002517
Synonyms: larval C4da M neuron; larval class IV dendritic arborization middle neuron; v'ada; vmd4a
Parent terms: is a larval abdominal ventral cluster group multidendritic neuron; is a larval multidendritic class IV neuron

Genes whose perturbation gives this phenotype (4):
- insc (inscuteable): insc<22> (increased number) PMID:11171389
- mora (morgana): mora<2> PMID:24643112
- rictor (rapamycin-insensitive companion of Tor): rictor<Δ2> PMID:19875983; rictor<Δ2> PMID:24643112
- Sin1 (SAPK-interacting protein 1): Sin1<e03756> PMID:19875983
